# anoikis (GO:0043276)

Organism: Homo sapiens
Source: miEAA, GO Annotations indirect mature

microRNAs (240):
hsa-miR-199a-3p, hsa-miR-5580-3p, hsa-miR-374b-5p, hsa-miR-664b-3p, hsa-miR-105-5p, hsa-miR-4756-5p, hsa-miR-6795-5p, hsa-miR-6838-5p, hsa-miR-378a-3p, hsa-miR-4784, hsa-miR-15a-5p, hsa-miR-5589-3p, hsa-miR-3929, hsa-miR-340-5p, hsa-miR-4524a-5p, hsa-miR-302a-3p, hsa-miR-6727-3p, hsa-miR-4728-5p, hsa-miR-6887-5p, hsa-miR-548au-3p, hsa-miR-545-3p, hsa-miR-4789-3p, hsa-miR-495-3p, hsa-miR-101-3p, hsa-miR-1305,
hsa-miR-2682-5p, hsa-miR-4739, hsa-miR-378c, hsa-miR-7111-5p, hsa-miR-6130, hsa-miR-16-5p, hsa-miR-490-5p, hsa-miR-6893-5p, hsa-miR-1321, hsa-miR-203a-3p, hsa-miR-4320, hsa-miR-5582-5p, hsa-miR-500b-3p, hsa-miR-4689, hsa-miR-330-5p, hsa-miR-302c-3p, hsa-miR-409-3p, hsa-miR-485-5p, hsa-miR-6890-3p, hsa-miR-3667-5p, hsa-miR-6133, hsa-miR-192-5p, hsa-miR-221-3p, hsa-miR-139-5p, hsa-miR-513b-5p,
hsa-miR-6511a-5p, hsa-miR-518c-5p, hsa-miR-378d, hsa-miR-224-5p, hsa-miR-362-3p, hsa-miR-4306, hsa-miR-603, hsa-miR-892b, hsa-miR-22-3p, hsa-miR-488-5p, hsa-miR-4509, hsa-miR-6731-5p, hsa-miR-654-3p, hsa-miR-940, hsa-miR-519e-5p, hsa-miR-1910-3p, hsa-let-7c-5p, hsa-miR-153-5p, hsa-miR-3188, hsa-miR-6884-5p, hsa-miR-4744, hsa-miR-3191-5p, hsa-miR-148b-3p, hsa-miR-4767, hsa-miR-875-5p,
hsa-miR-4715-3p, hsa-miR-10b-5p, hsa-miR-3914, hsa-miR-503-5p, hsa-miR-3162-5p, hsa-miR-144-3p, hsa-miR-4801, hsa-miR-6808-5p, hsa-miR-103a-3p, hsa-miR-6870-5p, hsa-miR-6873-3p, hsa-miR-3141, hsa-miR-520c-3p, hsa-miR-365b-3p, hsa-miR-197-3p, hsa-miR-195-5p, hsa-miR-5695, hsa-miR-19a-3p, hsa-miR-6856-3p, hsa-miR-519d-5p, hsa-miR-150-5p, hsa-miR-6817-3p, hsa-miR-329-3p, hsa-miR-5696, hsa-miR-665,
hsa-miR-873-5p, hsa-miR-135a-5p, hsa-miR-6785-5p, hsa-miR-7-5p, hsa-miR-515-5p, hsa-miR-607, hsa-miR-4721, hsa-miR-192-3p, hsa-miR-4709-3p, hsa-miR-4649-3p, hsa-miR-4722-3p, hsa-miR-8485, hsa-miR-378f, hsa-miR-6127, hsa-miR-185-5p, hsa-miR-422a, hsa-miR-100-5p, hsa-miR-342-3p, hsa-miR-125a-5p, hsa-miR-637, hsa-miR-6758-5p, hsa-miR-1250-3p, hsa-miR-133b, hsa-miR-378h, hsa-miR-185-3p,
hsa-miR-382-3p, hsa-miR-6866-3p, hsa-miR-7160-5p, hsa-miR-4757-3p, hsa-miR-99a-5p, hsa-miR-6764-3p, hsa-miR-15b-5p, hsa-miR-451a, hsa-miR-196b-5p, hsa-miR-4731-3p, hsa-miR-193b-3p, hsa-miR-375-3p, hsa-miR-365a-3p, hsa-miR-625-3p, hsa-miR-6873-5p, hsa-miR-218-5p, hsa-miR-4638-3p, hsa-miR-708-5p, hsa-miR-99b-5p, hsa-miR-26b-5p, hsa-miR-4644, hsa-miR-302b-3p, hsa-miR-34c-5p, hsa-miR-4530, hsa-miR-34a-5p,
hsa-miR-7110-3p, hsa-miR-149-3p, hsa-miR-7161-5p, hsa-miR-2054, hsa-miR-3943, hsa-miR-887-3p, hsa-miR-302d-3p, hsa-miR-3941, hsa-miR-4635, hsa-miR-6752-3p, hsa-miR-126-3p, hsa-miR-373-3p, hsa-miR-4524b-5p, hsa-miR-520g-3p, hsa-miR-155-5p, hsa-miR-143-3p, hsa-miR-6856-5p, hsa-miR-5698, hsa-miR-130b-3p, hsa-miR-4510, hsa-miR-4446-3p, hsa-miR-6883-5p, hsa-miR-1295b-3p, hsa-miR-296-3p, hsa-miR-497-5p,
hsa-miR-128-3p, hsa-miR-6810-3p, hsa-miR-1284, hsa-miR-184, hsa-miR-4742-3p, hsa-miR-542-3p, hsa-miR-188-5p, hsa-miR-4478, hsa-miR-3150b-3p, hsa-miR-378e, hsa-miR-744-5p, hsa-miR-193a-5p, hsa-miR-3671, hsa-miR-8085, hsa-miR-604, hsa-miR-4799-5p, hsa-miR-4789-5p, hsa-miR-93-5p, hsa-miR-449c-5p, hsa-miR-1-3p, hsa-miR-6746-5p, hsa-miR-206, hsa-miR-4263, hsa-miR-125b-5p, hsa-miR-378i,
hsa-miR-107, hsa-miR-4722-5p, hsa-miR-496, hsa-miR-6829-5p, hsa-miR-494-3p, hsa-miR-34b-5p, hsa-miR-548u, hsa-miR-4660, hsa-miR-335-3p, hsa-miR-17-5p, hsa-miR-338-5p, hsa-miR-1827, hsa-miR-124-3p, hsa-miR-4723-5p, hsa-miR-6824-3p, hsa-miR-599, hsa-miR-6736-3p, hsa-miR-1226-5p, hsa-miR-424-5p, hsa-miR-6878-5p, hsa-miR-520h, hsa-miR-6129, hsa-miR-8056, hsa-miR-222-3p, hsa-miR-579-3p,
hsa-miR-6801-3p, hsa-miR-6503-3p, hsa-miR-646, hsa-miR-27a-5p, hsa-miR-6825-5p, hsa-miR-326, hsa-miR-335-5p, hsa-miR-181b-5p, hsa-miR-6500-3p, hsa-miR-576-5p, hsa-miR-6771-5p, hsa-miR-378b, hsa-miR-138-5p, hsa-miR-6760-5p, hsa-miR-10a-5p
